Organism: Homo sapiens
Source: Harmonizome dataset Rummagene Transcription Factor Associations 2026
Set type: transcription factor
Association: gene-transcription factor associations from automated text-mining of biomedical literature
Measurement: association by text-mining

Genes (15):
- BTG2 (BTG anti-proliferation factor 2)
- FOXA1 (forkhead box A1)
- HDAC3 (histone deacetylase 3)
- ID2 (inhibitor of DNA binding 2)
- KLF11 (KLF transcription factor 11)
- MEOX2 (mesenchyme homeobox 2)
- MXD1 (MAX dimerization protein 1)
- NR3C1 (nuclear receptor subfamily 3 group C member 1)
- NR3C2 (nuclear receptor subfamily 3 group C member 2)
- NRIP1 (nuclear receptor interacting protein 1)
- NUPR1 (nuclear protein 1, transcriptional regulator)
- ONECUT1 (one cut homeobox 1)
- RBM39 (RNA binding motif protein 39)
- TGIF1 (TGFB induced factor homeobox 1)
- TGIF2 (TGFB induced factor homeobox 2)

Gene set: PMC11651355-hcg-17-e004674-s001.pdf-21-RORA_RORA
Study: PMC11651355
